# PMC5888819 F1

Organism: Homo sapiens
Source: Enrichr library PFOCR Pathways 2023
Set type: genes read from a pathway figure of a published paper
Resource: https://pfocr.wikipathways.org/

Genes (13):
ATF2, BDNF, CDA, DAXX, FAS, GCK, GRB2, MAX, MOS, MPI, NLK, SRF, TBCA

Study: PMC5888819
